motor peripheral neuropathy
Rattus norvegicus, Alliance of Genome Resources disease annotations

A neuropathy that is characterized by inflammation or degeneration of the peripheral motor nerves.

Identifier: DOID:2477
Synonyms: hereditary motor and sensory neuropathies; hereditary motor and sensory neuropathy; HMSN; HSMN; HSMN - hereditary sensory and motor neuropathy; neuropathic muscular atrophy
Parent terms: is a neuropathy; is a Nervous System Heredodegenerative Disorders
Child terms with annotated genes: Alstrom syndrome (1); SPOAN syndrome (1); hereditary neuropathy with liability to pressure palsies (1); autosomal recessive sensory neuropathy with spastic paraplegia (1); autosomal dominant distal hereditary motor neuronopathy 7 (1); sensory ataxic neuropathy, dysarthria, and ophthalmoparesis (1); Refsum disease (3); Charcot-Marie-Tooth disease (107); hereditary spastic paraplegia (123); Giant Axonal Neuropathy (2)
Evidence codes: IEA electronic annotation

Associated genes (6):
- Stmn2 (stathmin 2): implicated via orthology, IEA based on Stmn2 (Mmu)
- Arhgef10 (Rho guanine nucleotide exchange factor 10): implicated via orthology, IEA based on ARHGEF10 (Hsa)
- Slc12a6 (solute carrier family 12, member 6): implicated via orthology, IEA based on Slc12a6 (Mmu)
- Egr2 (early growth response 2): implicated via orthology, IEA based on EGR2 (Hsa)
- Slc5a6 (solute carrier family 5 member 6): implicated via orthology, IEA based on SLC5A6 (Hsa)
- Tfg (trafficking from ER to golgi regulator): implicated via orthology, IEA based on TFG (Hsa)

Further genes annotated to more specific terms (232):
Atl3, Morc2, Sod1, Ap4b1, Kif5b, Trpm7, Mtmr7, Mtmr4, Vps37a, Mtmr2, Prpsap2, Ficd, Capn3, Fhdc1, Atp13a5, Mtrfr, Hspb2, Reep5, Atp13a4, Arl6ip1, Slc1a4, Mtmr1, Zmat2, Tbcb, Gdap1l1,
Cpt1c, Gjb1, L2hgdh, Capn2, Gan, Capn13, Atl1, Atp1a4, Dync1h1, Cyp7b1, Hspd1, Sbf2, Gjc2, Mtmr6, Cox18, Slc5a7, Dnm2, Rtn3, Sptssa, Atp5mc2, Aars2, Jph1, Erlin1, Kif1b, Capn12,
Zfyve26, Atp5mc1l2, Kif1c, Cryaa, Nipa2, Hspb8, Gba2, Rtn2, Spg11, Lmna, Atp1a3, Prx, Mme, Abhd16a, Gdap1, Pdxk, Sgpl1, Polg, Dstyk, Trim2, Prps1l3, Tnfrsf11b, Amfr, Plp1, Fgd2,
Nefh, Hpdl, Sptan1, Nipa1, Ighmbp2, Kif1a, Ddhd2, Cct5, Insc, Ap5z1, Sec23ip, Chl1, Spast, Ap4s1, Mfn1, Afg3l2, Yars1, Cadm3, Sbf1, Ubap1, Capn1, Capn9, Afg3l1, Nrcam, Mx1,
Gnb4, Pdxkl1, Capn8, Bscl2, Tecpr2, Pmp2, Rab7a, Als2, Spart, Pdk3, Ap4e1, Psmc4, Mtmr3, Dcaf8, Prpsap1, Dhtkd1, Fbln5, Nars1, Dars2, Reep4, Selenoi, Pnpla6, Ndrg1, Arhgap19, Morc2b,
Pmp22, Klc2, Nipal4, Cryab, Nfasc, Cfap276, Mpv17, Atp13a3, Sh3tc2, Atp12a, Kif20a, Iba57, Pnkp, Ap4m1, Mpz, Litaf, Nefl, Atp5mc2l1, Aldh18a1, Gars1, Kif5a, Fig4, Rtn4, Prps1l1, Vamp1,
Cox6a1, Rtn1, Erlin2, Slc25a46, Pi4ka, Hspd1l1, Borcs7, Aifm1, Fgd3, Plekhg5, Uchl1, Polr3b, Snapc4, Atp5mc1, Jag1, Kars1, Bag3, Pcyt2, Mfn2, C1h19orf12, Atp1a1, Vcp, Reep2, Ampd2, Gstt2,
Tmem63c, Atp13a2, Entpd1, Nipal1, Itpr3, Hars2, Trpm3, Mtmr9, Tomm70, Atl2, Hk1, Pex7, Atp5mc3, Atp5mc2l2, Nt5c2, Fgd1, Spg21, mt-Atp6, Rnf170, Surf1, Mars2, Reep6, Fa2h, Lrsam1, Reep3,
Capn11, Aars1, Spg7, Pnpla7, Fars2, Prps1, Atp4a, Nfu1, Mtm1, Inf2, Atp1a2, Washc5, Reep1, Cyp2u1, Kpna3, Hspb1, Opa3, Naglu, Fgd4, Trpv4, Hoxd10, Gbf1, B4galnt1, L1cam, Alms1,
Phyh, Ddhd1, Hars1, Mars1, Nrg1, Mag, Slc33a1
